Disease: thrombocytopenia due to platelet alloimmunization
Species: Homo sapiens
Database: Rat Genome Database disease ontology annotations
Identifier: DOID:1587
Synonyms: auto-immune thrombocytopenia; immune thrombocytopenia; thrombocytopenia due to immune destruction
Parent terms: is a thrombocytopenia
Child terms with annotated genes: Neonatal Alloimmune Thrombocytopenia (3)
Evidence codes: IAGP association of genotype and phenotype

Genes annotated directly (2):
- FCGR3A (Fc gamma receptor IIIa): treatment, IAGP PMID:22775462
- SOCS1 (suppressor of cytokine signaling 1): IAGP from ClinVar PMID:25741868

Further genes annotated to more specific terms (3):
ITGA2B, ITGA2, ITGB3
